Disease: acoustic neuroma
Species: Caenorhabditis elegans
Database: Alliance of Genome Resources disease annotations
Description: A benign SCHWANNOMA of the eighth cranial nerve (VESTIBULOCOCHLEAR NERVE), mostly arising from the vestibular branch (VESTIBULAR NERVE) during the fifth or sixth decade of life. Clinical manifestations include HEARING LOSS; HEADACHE; VERTIGO; TINNITUS; and FACIAL PAIN. Bilateral acoustic neuromas are associated with NEUROFIBROMATOSIS 2. (From Adams et al., Principles of Neurology, 6th ed, p673)
Identifier: DOID:12689
Synonyms: acoustic neurilemmoma; acoustic neurilemmomas; Acoustic Neurilemoma; acoustic neurilemomas; Acoustic Neurinoma; Acoustic Neurinomas
Parent terms: is a vestibulocochlear nerve disease; is a neurilemmoma; is a Otorhinolaryngologic Neoplasms
Child terms with annotated genes: vestibular schwannomatosis (2)
Evidence codes: IEA electronic annotation

Associated genes (44):
- cav-1 (Caveolin;Caveolin-1): marker via orthology, IEA based on CAV1 (Hsa)
- cav-2 (Caveolin-2): marker via orthology, IEA based on CAV1 (Hsa)
- cki-2 (Cyclin-dependent kinase inhibitor domain-containing protein): marker via orthology, IEA based on CDKN1A (Hsa)
- cyp-23A1 (CYtochrome P450 family): implicated via orthology, IEA based on CYP2E1 (Hsa)
- cyp-33A1 (CYtochrome P450 family): implicated via orthology, IEA based on CYP2E1 (Hsa)
- cyp-33B1 (CYtochrome P450 family): implicated via orthology, IEA based on CYP2E1 (Hsa)
- cyp-33C1 (CYtochrome P450 family): implicated via orthology, IEA based on CYP2E1 (Hsa)
- cyp-33C11 (CYtochrome P450 family): implicated via orthology, IEA based on CYP2E1 (Hsa)
- cyp-33C12 (CYtochrome P450 family): implicated via orthology, IEA based on CYP2E1 (Hsa)
- cyp-33C2 (CYtochrome P450 family): implicated via orthology, IEA based on CYP2E1 (Hsa)
- cyp-33C3 (CYtochrome P450 family): implicated via orthology, IEA based on CYP2E1 (Hsa)
- cyp-33C4 (CYtochrome P450 family): implicated via orthology, IEA based on CYP2E1 (Hsa)
- cyp-33C5 (CYtochrome P450 family): implicated via orthology, IEA based on CYP2E1 (Hsa)
- cyp-33C6 (CYtochrome P450 family): implicated via orthology, IEA based on CYP2E1 (Hsa)
- cyp-33C7 (CYtochrome P450 family): implicated via orthology, IEA based on CYP2E1 (Hsa)
- cyp-33C8 (CYtochrome P450 family): implicated via orthology, IEA based on CYP2E1 (Hsa)
- cyp-33C9 (CYtochrome P450 family): implicated via orthology, IEA based on CYP2E1 (Hsa)
- cyp-33D1 (CYtochrome P450 family): implicated via orthology, IEA based on CYP2E1 (Hsa)
- cyp-33D3 (CYtochrome P450 family): implicated via orthology, IEA based on CYP2E1 (Hsa)
- cyp-33E1 (CYtochrome P450 family): implicated via orthology, IEA based on CYP2E1 (Hsa)
- cyp-33E2 (CYtochrome P450 family): implicated via orthology, IEA based on CYP2E1 (Hsa)
- cyp-34A1 (CYtochrome P450 family): implicated via orthology, IEA based on CYP2E1 (Hsa)
- cyp-34A10 (CYtochrome P450 family): implicated via orthology, IEA based on CYP2E1 (Hsa)
- cyp-34A2 (CYtochrome P450 family): implicated via orthology, IEA based on CYP2E1 (Hsa)
- cyp-34A5 (CYtochrome P450 family): implicated via orthology, IEA based on CYP2E1 (Hsa)
- cyp-34A6 (CYtochrome P450 family): implicated via orthology, IEA based on CYP2E1 (Hsa)
- cyp-34A7 (CYtochrome P450 family): implicated via orthology, IEA based on CYP2E1 (Hsa)
- cyp-34A8 (CYtochrome P450 family): implicated via orthology, IEA based on CYP2E1 (Hsa)
- cyp-34A9 (CYtochrome P450 family): implicated via orthology, IEA based on CYP2E1 (Hsa)
- cyp-35A1 (CYtochrome P450 family): implicated via orthology, IEA based on CYP2E1 (Hsa)
- cyp-35A2 (CYtochrome P450 family): implicated via orthology, IEA based on CYP2E1 (Hsa)
- cyp-35A3 (CYtochrome P450 family): implicated via orthology, IEA based on CYP2E1 (Hsa)
- cyp-35A4 (CYtochrome P450 family): implicated via orthology, IEA based on CYP2E1 (Hsa)
- cyp-35A5 (CYtochrome P450 family): implicated via orthology, IEA based on CYP2E1 (Hsa)
- cyp-35B1 (CYtochrome P450 family): implicated via orthology, IEA based on CYP2E1 (Hsa)
- cyp-35B2 (CYtochrome P450 family): implicated via orthology, IEA based on CYP2E1 (Hsa)
- cyp-35B3 (CYtochrome P450 family): implicated via orthology, IEA based on CYP2E1 (Hsa)
- cyp-35C1 (CYtochrome P450 family): implicated via orthology, IEA based on CYP2E1 (Hsa)
- cyp-35D1 (putative cytochrome P450 cyp-35D1): implicated via orthology, IEA based on CYP2E1 (Hsa)
- cyp-36A1 (putative cytochrome P450 CYP36A1): implicated via orthology, IEA based on CYP2E1 (Hsa)
- dach-1 (CYtochrome P450 family): implicated via orthology, IEA based on CYP2E1 (Hsa)
- egl-15 (Myoblast growth factor receptor egl-15;receptor protein-tyrosine kinase): marker via orthology, IEA based on FGFR1 (Hsa)
- nfm-1 (FERM domain-containing protein): marker via orthology, IEA based on NF2 (Hsa)
- xpd-1 (General transcription and DNA repair factor IIH helicase subunit XPD): implicated via orthology, IEA based on ERCC2 (Hsa)

Further genes annotated to more specific terms (1):
snfc-5
